Organism: Homo sapiens
Source: Gene Ontology annotations
Aspect: biological process
Evidence codes: IDA direct assay

Genes annotated directly (1):
- MIR519D (microRNA 519d): involved in, IDA (causally upstream of positive regulation of epithelial to mesenchymal transition) PMID:29093007

GO term: negative regulation of ephrin receptor signaling pathway
Any process that stops, prevents or reduces the frequency, rate or extent of ephrin receptor signaling pathway.
Identifier: GO:1901188
Synonyms: down regulation of Eph receptor signaling pathway; down regulation of Eph receptor signalling pathway; down regulation of ephrin receptor signaling pathway; down-regulation of Eph receptor signaling pathway; down-regulation of Eph receptor signalling pathway; down-regulation of ephrin receptor signaling pathway
Parent terms: is a negative regulation of signal transduction; is a regulation of ephrin receptor signaling pathway
Regulates: negatively regulates ephrin receptor signaling pathway
